# GOBP_RESPONSE_TO_REACTIVE_OXYGEN_SPECIES

Organism: Mus musculus
Source: MSigDB 2026.2.Mm, GO biological process

response to reactive oxygen species

Members (227):
Ucp1, Park7, Cyp11a1, Il6, Pex14, Cryge, Glrx, Lig1, Sphk1, Ercc6l2, Apoa4, Agap3, Bnip3, Prdx2, Rhob, Ambp, Kdm6b, Tet1, Dhfr, Casp6, Setx, Txnip, Mapk8, Psap, Mdm2,
Ppp1r15b, Mapk13, Fancc, Pink1, Ccs, Prnp, Pld2, Nme5, Sirt6, Rnf146, Ern1, Lrrk2, Foxo1, Coa8, Prdx6, Car3, Mapk7, Foxp1, Sirt1, Nqo1, Nudt15, Ripk1, Lcn2, Ptprk, Sesn3,
Areg, Txnrd2, Casp3, Stk25, Ankzf1, Mmp3, Smpd3, Il18rap, Abl1, Hmox1, Ednra, Prkca, Tacr1, Oser1, Cst3, Sod3, Map3k5, Atg7, Rela, Glrx2, Endog, Txndc2, Sesn1, Foxa1, Mt3,
Capn2, Ppef2, Pawr, Cpe, Sirpa, Ect2, Kpna4, Abcc9, Ppp5c, Prkaa1, Ezh2, Rlig1, Nr4a3, Gja3, Pex10, Ripk3, Adam9, Ogg1, Pcgf2, Mmp2, Nfe2l2, Adprs, Nppa, Fyn, Ucp3,
Fabp1, Becn1, Ptprn, Cdk1, Prdx1, Fos, Crygf, Col1a1, Gpr37, Crygd, Rbfox2, Atox1, Nos3, Edn1, Klf2, Nox1, Cryaa, Aqp1, Plekha1, Hif1a, Gpx1, Trpa1, Cbx8, Rps3, Prdx3,
Pdgfra, Pex2, Hdac2, Hk3, Pex13, Ddr2, Pex12, Fchsd1, Plk3, Fbln5, Ppp2cb, Jun, Prkcd, Src, Romo1, Ercc6, Mpo, Kcna5, Trap1, Slc8a1, Trpm2, Hdac6, Pdgfrb, Foxo3, Cdkn2a,
Ptk2b, Net1, Pex5, Stat6, Cfl1, Pcna, Cat, Map2k4, Sod2, Tnfaip3, Anxa1, Hspd1, Rack1, Foxp3, Lck, Ucp2, Sod1, Trex1, Met, Trpc6, Cd36, Eef2, Hgf, mt-Nd6, Cyp1b1,
Crk, Pdk2, Cygb, Hsph1, Zfp277, Hyal1, Mapk9, Hsf1, Akt1, Pdcd10, Scgb1a1, Btk, Myb, Gch1, Gpr37l1, Hsp90aa1, Cryab, Hspa8, Dusp1, Mb, Aldh3a2, Pjvk, Slc4a1, Epor, Bcl2,
Nme8, Sesn2, Fer, Star, Apex1, Axl, Capn1, Col6a1, Bak1, Hyal2, Pdgfd, Atm, Txn1, Prdx5, Parp1, Klf4, Ngb, Gstp1, Atp7a, Ppif, Ep300, Trp53, Apod, Zfp580, Fxn,
Adcyap1r1, Top2b

Exact source: GO:0000302
